Organism: Homo sapiens
Source: TFLink, small- and large-scale evidence (part 1 of 3)

Targets (9409):
SLC39A7, PARD3, CDKN2D, ZNF808, CNOT7, PCLAF, FAAH, PIWIL2, SPDL1, SDF2, NTHL1, DOK7, ARL4D, CLCN2, WDR11, CCDC146, GCDH, AKR7A2, HINFP, MAP3K8, HP, MEMO1, RPS16, RHOF, PCMT1,
CNBP, SLC4A11, C8orf33, KANK3, PUS10, MATR3, CTBS, AQP8, DUSP9, FAM117A, UCK1, DCK, GEMIN7, NFYC, OTOP2, H2AC7, NFXL1, HIKESHI, HMGB2, LRRC8A, BCOR, ZNF25, MC5R, INSR, EZR,
PDZD11, PPP1R9B, LRP1, TTC33, SF3B6, TMEM38A, CD46, ARRB2, MMACHC, PROC, METAP1D, FIMP1, NDUFS8, SLU7, CASD1, NAA15, KDM6B, UTS2B, AUTS2, ELOVL7, TFF2, KLHL17, EIF5, AVIL, TDP2,
UBE2I, NAPA, TRUB1, CARINH, JUND, KLHL3, CIMIP2C, PLCD3, HAT1, TIGIT, POLR2D, KLF15, NECTIN1, AKAP10, ZNF688, SEC22A, SEC14L6, COX16, CARHSP1, MTCP1, INTS11, TM7SF2, FIBP, ACAT1, SMIM7,
IFT122, SULT2A1, SEC13, DENND2B, DNAJC2, DDI2, FN1, GTPBP10, CHD9, RHBG, AMH, IMPA1, RPH3AL, CCDC85A, ATP8A2, WIPI1, TRIM35, VPS37C, FBXL16, PPEF1, NIF3L1, ZDHHC17, ASMTL, AJAP1, NOP2,
GPR61, GBX2, KLC1, COPS8, C1orf174, PAQR4, XTBD1, LIAT1, SPA17, ANKZF1, ISG20L2, LIMK2, EPHA1, YBX3, HBP1, TUBGCP4, CDC34, NPC1, RBM6, PLIN3, ATG10, EXOSC8, NFE2L2, CPM, TMPRSS3,
PLEKHF1, ALMS1, SRPRB, CLCNKA, ANKRD36C, PATL2, NECTIN2, LIMD1, SLC44A1, TTC1, SMARCA4, NEMF, CGRRF1, ELN, PRICKLE4, VIRMA, EEF1AKMT4, CCNA2, CYP26A1, B4GALT5, RAB40C, MKLN1, KARS1, LYSMD3, ITPKA,
FCGRT, MRPL17, KATNA1, ANO1, SNX27, TTC4, RBP5, MTO1, POU6F2, KLHL12, CPNE2, SORD, POTEF, RPRD1A, YTHDF3, CLUL1, GPER1, ZNF280B, GTF2E2, MFAP3, ABCA9, USF2, CUL3, TBC1D14, LRIF1,
G2E3, MSI2, IRF2BPL, CCDC102B, MAGOHB, APOC3, VPS26B, RO60, NUDCD3, SEPTIN2, ARHGAP45, IGF2R, PCYT1B, FAXC, ARHGEF12, ZNF589, CRABP2, FANCM, ZFP82, CCDC106, DEF8, SRRM5, GLYCTK, C6orf136, RHOBTB3,
CRAMP1, ARG1, CIMIP7, EID2B, TNIK, ZNF598, TAOK1, ALKBH5, TNS3, ZNF394, NSUN7, CMTM8, VCF1, FBXO11, AP2A2, PPP4R3A, MSH3, PARP11, ORC3, SLC33A2, GPT2, ST6GALNAC2, CBX2, DHRSX, CCT7,
SLC67A1-AS, ALYREF, ACVRL1, FOS, HEMGN, ARL2BP, PHETA1, ADCK1, GPR6, SHROOM1, APOL2, TRMT6, WDR20, ATP5MF, ALG2, THOC5, MARVELD2, USP9X, PEX3, ACE2, OSBPL10, ZNF787, CMSS1, SNUPN, HASPIN,
ZWILCH, DPCD, PARP6, KRT18, RBM4, KLF10, DNAAF10, CEACAM16, CLIC3, MAP2K5, SPR, JUNB, RP1, KRABD4, C19orf44, RAB5C, COMT, NSMCE4A, TBC1D2, SERPINA6, UGT2B10, RPS8, TBC1D22A, PRDM1, CCDC40,
ERGIC3, BCDIN3D, BMF, ARHGAP32, SGO2, SLC7A4, SNAP91, TEN1, STX3, NME4, SLC25A38, DIMT1, KMO, NFIL3, TEX261, CCDC82, RAI14, VDAC3, NAT8, TRIM15, UBR5, MBD2, AMN1, CPNE6, CNP,
QTRT1, RBBP9, ARIH2, UBE2G1, TYRO3, WARS1, FAM107B, NCOA7, UBA5, TBX2, EDEM3, CUL4A, EIF2B1, HMGCL, LRRC8D, FXR2, PRKCE, IL1B, ITSN1, TSEN15, SLC47A1, TAF6L, DEGS1, CD74, CNOT12,
MLYCD, CSDE1, KDM8, MUC12, PLEC, GCNT2, ZNRD2, PACSIN2, PIP4K2B, D2HGDH, ITGB1BP1, CPEB3, PI4K2B, C9orf43, ZFHX3, SEPHS2, CCR7, AKAIN1, ENPP2, ATG14, INTS7, SEC16A, LACC1, MYO5B, COG8,
THOC1, SCPEP1, HRC, NOTCH1, PTK7, RSRP1, AIFM3, DAZAP1, ERCC6, SLC12A6, JAGN1, MCFD2, RPL3, TMOD3, BEST1, MTRES1, ACADM, GEN1, SERGEF, POLDIP2, MPHOSPH8, DAPK2, GCK, OSBPL5, POU6F1,
TMEM87B, CD36, SEPTIN8, AIG1, VAMP5, LPAR6, BPTF, TOMM7, ZSWIM7, DMAP1, ZNF778, KRTAP5-7, RDH12, CLCN3, GBF1, CDK5RAP1, NUS1, ATP6V1B2, STEAP3, RXRG, GOLGA8B, TRIP12, LRWD1, HNF4G, ZSWIM8,
USP12, NEK2, RRM2B, PHKA2, PPM1A, UQCR11, CERK, EHHADH, RAB11B, MAP3K3, IER3, UBA3, LY6G5C, GPC6, SUDS3, HTT, TMEM89, SLC35E2A, UGT2B4, HIGD1A, SEZ6L2, KRT5, ZNRF3, STAG1, PABPN1,
GNPNAT1, STYXL1, HNRNPU, CCL23, DLX6, CUX1, SRA1, WIPF1, NCOA2, PTER, SLTM, PYM1, DMAC2L, DYDC1, LGALS8, STRN, GPR158, DNPEP, SF1, PLEKHG3, LCN12, DDX1, NID1, BBLN, SMURF1,
THAP7, OGG1, DSTYK, MT1A, TTI2, TNK2, CYP1A2, LCA5L, ST6GAL1, ZNF83, PLA2G6, OGFOD2, AGFG2, TET1, HTD2, DIAPH1, ATP5MC3, ATP5ME, FBXO30, DIP2C-AS1, FOXO3, EDEM1, ATP5PF, PRRG2, DGKA,
PRKAR1B, GPSM2, GSTCD, RND1, SSBP1, TOMM20, C4orf33, NSL1, NEMP1, SLC2A14, MRPL16, PSME3, HMGA2, ACTL6B, TASOR2, CAMK2G, HS3ST3B1, CSPP1, ARK2N, TCHP, ABCA4, CRBN, VPS35, PCNX1, TTC3,
VSTM2A, CASTOR3P, NAMPT, TAF1C, ADAR, ZG16B, GPR3, SLC16A5, SESN2, GSDMD, MTMR9, ACOX1, MIDEAS, DGCR2, GDAP1, STX16-NPEPL1, KCNK13, DDA1, CAMKMT, ZNF274, TP73, PELP1, ZNF460, RPS4X, GPR83,
HSPBP1, GGT7, FANK1, PAX8, ITPR1, MPRIP, KRTAP2-1, CXCL8, SPOCD1, TRIM27, FCF1, FOXQ1, TSC2, TRNP1, NHLRC1, SPRY1, RINL, RAB43, SLCO4A1, TGIF1, BTG2, SNRNP27, PATJ, CPLX1, BRD8,
EVI5, CDIPT, SMTN, PYGL, USP20, SLC22A8, ZNF800, EEF1A1, IDH3G, INO80B-WBP1, OSR2, DCAF8, NPM2, PIGQ, CETN2, FBXL12, NEK5, S100A14, CLK2, ZNF335, ZSWIM5, LIN52, SIX5, SPTBN4, SELE,
HRH3, ARL14EP, ZDHHC18, COX6B1, VAMP4, BTBD7, LSG1, PLPPR1, PPP1R3G, SNRPD1, SMARCD1, RPL17, PRR35, IMPDH1, MREG, NAPEPLD, HINT3, MYH7, FTCDNL1, TBC1D10C, GARRE1, MSL2, PAH, USP3, ETS2,
GAN, KLHL2, POR, LUZP1, SWAP70, PDCD1, SHF, ZNF441, STAP2, SLC35A4, DOK4, ZNF518B, ZNF408, CLASP1, COXFA4, ARPC4, OGDHL, TOMM40L, PIP5K1A, EXOSC9, SYT4, ASAH2B, ATAD2B, LAPTM4B, SIK3,
BDNF, ATP6V1A, EIF3B, TERF2, YBX1, TMC6, GSN, PRKAR1A, PKDCC, TNFRSF21, CTNNA2, NOD2, MKNK1, GZF1, SERPINE2, RABAC1, KRT34, BRIP1, EHBP1, MASP1, GPR137, PRPF6, HSPA9, TDRD7, RIMOC1,
PABPC4, TRIM14, SH2D6, CCDC69, CCDC136, TMEM101, P3H2, NUP107, MRPL55, RMI1, EPHA2, PNPLA1, ANKRD39, SOX7, TTC23, MAP3K12, ALDH3B1, TOR1AIP1, NBAS, TYW1B, OAF, RHOT2, FBXO6, CGNL1, SERPINA5,
TTC17, TRAPPC14, CFAP206, VDAC1, CCDC6, ERMP1, NOL11, MECP2, MICB, ADAM8, DENND10, ITGA9, RAB5IF, SULT1A2, MYO10, RUVBL1, CYP27A1, SH3PXD2A, SEPTIN10, PIK3R1, NTRK3, SLC45A4, GNG7, SCNN1D, PKIG,
ACSS3, AKAP9, LRRC27, C11orf98, ZNRF1, ERC1, TSPAN7, CHST2, ARRDC5, GOLGA4, APBA1, FAU, SPINT2, AHCY, CSGALNACT1, RAN, GID8, SLC38A2, TRIM74, TNK1, TBL1XR1, UQCC6, CFAP61, SLC4A5, OGDH,
HELZ, CCDC42, NFKBIZ, PNPLA2, TIMM9, PIGK, MAP3K4, PXMP4, EML4, SLC25A25, EEF2, INTS9, RAB21, POLE, STARD10, FAM193B, SLC8B1, CPA5, AKTIP, H2AC11, ACO2, LIPC, NDUFA6, ZNF69, NUDT19,
PPIA, CDK12, CALD1, GAPVD1, CALM1, WDHD1, ABTB1, AFF1, SELENOM, TRAPPC4, NODAL, GNG4, DRAM1, MRPL38, RNF6, FAM86B1, ZGPAT, SMARCAL1, METTL9, RCAN3, UTP3, NAT14, MRFAP1L1, CILK1, RCC1,
HBQ1, PHKB, TSPAN9, VMO1, GART, TAB3, PDE4C, CTCF, SOCS5, H1-10, KLHL41, PCGF6, SPIN3, PRRT1B, DLK1, SIRT1, SAMM50, SLC27A4, TMX3, TICRR, ABCF2, CHFR, TASOR, EIF1AD, MLPH,
NR1D1, BTN2A2, SLC5A2, ZNF770, C8orf82, BHLHE40, SLC35D2, SEPTIN11, WBP4, KLHDC3, RAG1, RLN3, PDLIM7, RABL2A, PFN1, SMAD5, OLFM2, PLEKHA4, TMCC2, GAMT, SCRT1, RHAG, GGACT, HOXC10, RPL12,
LAMTOR3, SNX3, PAXBP1, CLPP, POLR2B, NIBAN1, TBC1D15, ZNF668, YTHDC2, ZNF846, NPAS2, TMEM116, RPL13, LSM1, SCAPER, MAG, PTS, CASC3, ARHGAP25, SALL1, C1QBP, MB, HID1, INPP5B, MORN2,
OAZ2, PYROXD1, AP1M1, FAM187A, ZNF331, SH2B1, URGCP, LIN28B, R3HCC1, CDS2, R3HDM1, RP9, SMAP2, MAFG, TTC39C, SYNGR4, TMEM184A, CREBZF, MTIF2, SLC22A3, OXSM, ENC1, LMNTD2, HTR1A, VPS54,
HSPE1-MOB4, SUOX, GRAMD1C, ACOT2, SLC12A5, MEPCE, CUEDC1, ZNF334, MEIOB, EIF4H, DNAL1, LIM2, ARHGAP17, SLC31A1, RAB11FIP4, MINDY3, LNPEP, MBD5, ARHGAP12, RND2, PLSCR4, IRX6, SLC39A14, AAR2, TJAP1,
SYNCRIP, PSMD4, FES, TOM1, SIAH1, GRIN2C, SF3A1, KPNA6, CASS4, OST4, ERMARD, AURKB, HPN, ZMIZ2, XPOT, TLNRD1, FAM3A, LAMTOR2, FBXO46, DDX28, CP, IL17RE, ITIH3, NFKBIL1, PSMA6,
NEDD8-MDP1, PHLPP1, CD7, PPP6R2, KALRN, REP15, VPS9D1, OSMR, HDHD3, SOCS3, ICAM2, FAM222A, SIPA1L3, CDYL, DBF4B, TESK1, IFI16, MBD3, CHST15, ESF1, SLC38A1, MTNAP1, SLC25A45, MICOS10, PPM1B,
STX1B, NEK9, ITGAE, MIA3, SRARP, POP7, TRIM65, NOCT, FOSB, GABARAPL1, TTF1, GPS2, RPL31, DHX57, TMEM147, ZNF763, SULT1C2, DNAJC9, PAFAH1B3, PRKCD, COMMD6, SP140L, CPED1, BLTP3A, UCP2,
MLX, ALPK1, MOSPD2, SLC27A5, SLC25A53, LMX1B, ZKSCAN5, C2orf68, PTCD3, GRIN2A, CENPX, KCNG3, CIAPIN1, ARF3, RNF11, FAM78A, TFAM, C1orf74, OS9, SORL1, MARCHF7, LPXN, SAP30, PNKP, NEURL3,
CFP, RGL2, PIF1, OTULIN, BIRC2, DNAJB1, CERS2, CMTR1, TAGLN2, BICRAL, ACADSB, RIPK2, H2BC3, ASH2L, SDK1, DTYMK, UBP1, TMBIM4, ERBB3, FKBP15, PHOSPHO2, BPIFB2, ESD, PFKFB1, RPL28,
TOPBP1, LDAH, STK36, CPHXL, NUP35, HBEGF, SLC6A13, PSTPIP1, RGP1, TPGS1, HAPLN1, TUBB3, NRF1, YKT6, MARCKSL1, WSB2, ZBTB18, RPL15, EFEMP2, PRKCSH, TRIM25, SLC7A8, BMP1, AP1S3, BORCS7-ASMT,
HSBP1L1, ZNF318, IGF1, ISG15, USP19, EFHD1, CYP2R1, GAK, EPC1, SPIRE2, EEF1D, UGT2A3, CTBP1, POLR1H, HSPB1, MIPOL1, IRGQ, NUP214, MYBPHL, BLOC1S2, DNAJB6, SPAG4, SULF2, ABHD14B, GTF2I,
TBC1D19, ZNF256, SLF2, DHX35, GNS, ASPSCR1, LSM8, PDE9A, CNKSR3, NCAPH2, AGPAT3, C19orf67, RABEP2, JAKMIP1, NCKAP1, ATAD2, TTF2, SPRY4, ZC3H18, DUSP6, MAPK3, SRPK1, SLC26A10P, ZNF862, LARS2,
UBE2G2, ACOX3, BRWD1, PIGW, ATF1, FHIT, NYAP1, CCDC187, SMARCAD1, MXD3, MACROH2A1, ACOX2, ZNF3, BRD2, GATC, TMEM82, SLC25A32, GAL3ST2, ASXL3, ENKD1, ALG10, GCKR, MIXL1, FCRLB, SPIN1,
ASB4, SKIC2, JMJD6, NUP62, APOBEC3D, HES2, ITGAX, ENDOG, SDHAF3, UNC13A, ALG1, NIPSNAP2, HR, ARMH2, VASP, H1-4, SCAND1, ZDHHC24, TES, HSD11B2, UTP23, HSD17B6, COPS7B, BCL2, MEST,
RNF186, CYP3A43, PPFIBP2, XPO1, MFGE8, OLR1, SLC35A3, ITGA7, HMGXB3, BCAM, PCBP2, KCNIP2, ESYT1, GPT, GDF1, TPRN, LDB1, ARAP1, HLTF, DDX46, ALKBH2, QARS1, RSBN1L, PRR13, ATP5F1D,
XRN1, BAIAP2L1, DDX5, LARP4, APOF, PIGF, SEMA3G, ACSF3, TEAD1, TMEM179, VEGFD, NEDD9, SRSF7, GTF2H2C, CTDP1, CES3, ASDURF, MARCHF8, PRIMPOL, RHBDD1, RRP12, IGSF23, TMEFF2, MMEL1, LGALS1,
STC2, ADSS1, SCAF4, RPAP3, FBXO25, HADH, S100A13, MCMBP, MED16, RITA1, PLK3, NECAP2, APOBEC3H, UTP14A, SIRT4, OTUD4, ZNF235, HAUS6, IGFBP4, MICAL1, ZNF639, DOK1, POLR2A, PSMF1, KRT86,
NOC3L, TMC7, ST3GAL3, TPM2, GPSM1, SECTM1, PGBD3, ULK4, MRM3, ZNF805, PRODH2, ACKR2, NDUFB10, CRKL, THRAP3, FNDC3A, HEPACAM, GOLPH3L, AFM, CPT1C, ACY3, TRPM7, PPT2, APOBEC3C, FBL,
NUCB1, AREL1, CSRNP1, CYB5D1, PEX26, CXCL16, SERPIND1, EMC10, RCSD1, TSPAN4, ADGRG7, BLTP2, APTX, OSTF1, ABHD11, MSH5, LRP6, PHRF1, TBKBP1, HDAC2, MELTF, DMBX1, NDC1, RASSF5, ZNF438,
ZNF570, SLC25A4, SYS1, CIT, CENPL, SPEF1, ECH1, TAP1, SLC25A15, TAF10, EARS2, RNASEH1, FDXACB1, SLC9A5, ARFGAP2, RPL10, KIF26A, USP30, RBMS2, FBF1, MRPL10, LHX6, EXTL1, POFUT4, WDR48,
GTF2H1, SPATA2L, XRCC1, THPO, PLPP7, LUC7L3, C1orf56, METTL16, PHF10, TK2, MED13, APOH, KIF1B, MRPL14, RREB1, WASL, TMEM41A, UBE4A, MKKS, GYPA, SLC7A9, IARS2, PLD3, RPS17, RBM4B,
PNISR, ACTR3C, ETHE1, TRAF3IP3, TRIM7, PDZD7, UBE2R2, COLEC11, TP53INP2, CHCHD10, ROGDI, SBK2, TNFRSF10A, IWS1, IFIH1, DPP8, KHNYN, GCLC, MICALL2, MCU, CFAP298-TCP10L, LARGE2, EPO, ZNF350, FTH1,
SNRPE, FANCD2, HOMER2, AEN, SCAND3, NUDT4B, VPS37A, EIF3F, F2, GAL3ST1, CNPY4, AARSD1, IGFL2, MRPL12, BCL9L, ADAM11, TBX3, ETFA, LEMD2, CRIPT, RRAGA, HAUS3, TANGO2, WDR90, ACSM2A,
JAK3, SYS1-DBNDD2, ENAH, FUS, LIMA1, PIM3, DENND4B, MRPS23, PPP1R3C, SAT2, ZNF670, NFATC4, FTSJ3, TIMM10, AGXT, BSX, MAT2A, CDIN1, ARL6IP6, VNN3P, BLOC1S6, STX17, KRAS, CCDC38, EIPR1,
GTSF1L, MINK1, JMY, NAA40, APMAP, SLC1A4, ANKHD1, DPP9, DYNLL2, SPHK1, OIP5, RPRM, PEMT, WDR62, P3H1, AQP10, SLC39A5, FKBP10, RNF149, B4GALNT1, TMCC3, UBE2A, ANP32E, FKSG59, SLC6A2,
CYB561D2, CCDC124, INPP5D, TKFC, PRXL2B, MXRA8, ZNF519, RNF5, ERLEC1, CD276, DNAJA2, KAT14, MKS1, ATP13A3, SLC30A9, KRI1, TOLLIP, FHL3, ZNF16, ID3, SFR1, PUM1, KSR1, TTC6, SLC25A33,
PEBP1, NSDHL, SERPINB1, PTPA, IREB2, TMEM248, MYLK, PEX11G, POLR3G, ADRA2A, AMBP, ARF4, PCGF2, TRAF7, NCKAP5L, RALA, NFE2, MRPS22, BRK1, PRR7, PPP1R9A, PPM1J, UBA1, CPT1B, SLC2A4,
SGPP1, PPP1R13L, INTS4, P4HA1, IER2, MRC2, CAPN2, IFT38, ATG7, ACTMAP, TMEM150A, IFFO1, POU4F1, DISC1, FZD3, RRM1, APOA1, VASH1, MCM9, PSMB1, NEUROD4, TYROBP, ZNF205, SEMA7A, CYB5R4,
POMP, GDF9, SHB, PRG3, PMS2, ENO3, SLCO1B3, RNF187, PLCXD2, AQP7, TNFAIP1, MOCS1, KCTD9, DCLRE1B, DLG5, TBC1D29P, ZNF501, STAT2, PEX2, ASB1, EIF2AK1, PSEN1, NLGN2, NAB2, ARHGAP21,
MOV10, MTA1, STUB1, ARHGAP1, NNMT, PRM3, NR4A3, CARS1, NUCB2, PCGF1, PALB2, CREB3L3, NAALAD2, SYAP1, IL1RAP, SNW1, SREBF1, ICAM3, DDIT3, ZNF146, SULT6B1, NPC1L1, CCNI, MED27, CRYL1,
GADD45B, ANKRD17, ASH1L, SARAF, RAVER1, MRPL48, NFIX, CCDC174, C1RL, PPP1R1B, NFATC3, ARHGAP29, NR3C1, GASK1B, MELK, KDM4D, ADD3, PLPP6, FAM227B, GGA3, RTCB, SLBP, FADS6, EPS8, PRTG,
TGIF2-RAB5IF, SPTB, BHLHA15, GRIFIN, NLRC5, DMXL1, CASP8, ACSL6, ATM, CHDH, SDHB, HK1, PI4K2A, PACRGL, FBXW7, POLR3B, LAMC3, RNF13, POGLUT1, ZSWIM6, SSTR5, VPS4A, LOC730098, PLEKHG4, FOXP4,
STOML1, SMO, TSPAN31, PNO1, UBXN1, JRK, CCDC150, SAP18, CCDC117, ZFAND2B, RHBDF2, NDUFC1, CCP110, SLC50A1, BIVM, PDRG1, GYS1, SNX2, PIGB, QTMAN, WDR45, GRINA, WAC, HSD17B7, NDUFB3,
ZNF212, DDX51, EXOC5, CETN3, OTUB2, CST9, E2F3, HDLBP, MYL12A, SLC25A6, HACL1, SDR42E2, SCG3, MATN3, PRDM8, LUC7L2, PIK3AP1, NATD1, NDUFS6, SEC14L5, EXTL2, FLOT1, LCAT, FAM149A, PGBD5,
CLN8, RPS25, SINHCAF, COA5, CLASRP, KCNB1, RAP2A, TLE1, MRPS24, SLC19A1, VEGFA, CREBRF, KBTBD8, PIANP, CEP170, ATP5MC2, ABHD10, DEPDC7, PSMC6, VPS13C, LYPLA2, ANKRD13C-DT, GFOD1, PKD1, PPA2,
FAM216A, AFG2A, ST3GAL6, GPR19, TMC1, CHST7, SOCS1, PITPNM3, ERCC6L2, PLCXD1, C5AR1, ADGRF3, CTXN2, SLC2A4RG, LBX2, WDR47, CREB5, SEMA4B, TIPIN, RPL29, MARCHF3, FLNB, MACF1, PAIP2, CDC14A,
AP5S1, ENTPD5, CIB4, KPNA5, RPL36, CEP162, FKBPL, IL17RC, CEBPZ, GPR21, TMEM35B, SPATA13, HNRNPH3, KRTAP3-1, GPX4, PHAX, CAB39, TNP2, PSCA, ZNF286A, THAP11, MON2, RNFT2, DNAH1, ZNF697,
USHBP1, EMP2, METTL8, TAF6, GLUD1, ARFIP2, QPCTL, DVL3, SRSF4, IKZF4, POMGNT1, THAP8, CORO2A, ZFPL1, PROCA1, ARHGEF19, EFCAB10, RFC1, SNRK, GON4L, SYT8, GGT1, CDK18, ZNF569, ALPL,
IFI35, C8G, MAPDA, SPPL2A, PIAS1, CADPS, SMIM35, PCED1A, DEPDC5, SLC37A2, ZNF700, PLEKHJ1, ZMAT1, PRDM16, RAD23A, XAB2, NKAIN4, RAB17, HTR5A, EPB41, HIPK3, HSF1, PLVAP, C1R, TYW5,
EDC4, ARL8A, PRH1, POGLUT2, CHML, VSNL1, RPL26L1, ZCCHC7, GFM1, ZNF184, ADPRH, CTTN, RNF167, PTGES3, ZBTB10, NMBR, EIF2B2, MYD88, USP38, CASKIN2, ZNF106, WDFY1, TMEM259, RXFP4, PDLIM1,
APOE, GMNN, SCN4B, ANG, BCL2L14, CIB1, TTLL6, STRIP2, RANBP6, MAB21L3, UNC45A, TFRC, TRIM26, PTTG2, ABHD8, MRPL46, ACVR1, LRRC45, INSIG2, RB1, KNG1, TIAL1, TXNRD1, GMPS, TELO2,
KCTD14, EEIG1, RTF1, NRP1, DAO, ACAD9, SNRPB2, VAMP2, BBC3, SOD1, NINL, RANGAP1, TMEM37, GATD1, DSP, MBLAC1, NGFR, WASHC2C, SMIM20, UXS1, POLR2J3, DIP2A, TRMO, INO80B, TRIM56,
IL1R1, LEAP2, ABCG5, SCYGR4, AGL, ACRBP, SEPTIN7, CRLF2, ZFP62, PGAM5, RTBDN, TTC19, ANO7, CAST, SERPINB9, NCOR1, SH3RF2, ATP6V1D, MMS19, GPC1, KLHL22, MISFA, SPATA4, FXYD2, VPS11,
ZNF687, COPS4, LONP2, ATP6V1G2-DDX39B, SERTAD2, TRIM69, SERPINA11, DTNB, NME1, PARP4, MCRIP1, TMEM163, SCRN2, ATG12, MRPS12, TBC1D13, ETNK2, TTPAL, DGKG, LYAR, ASAP2, TCAF2C, ZNF543, SPATA33, TLK1,
RACK1, COPB1, CCNG1, PIH1D1, ZBTB21, FLII, KIAA1143, EHBP1L1, GOLGA7B, LRTOMT, ADCY10, CENPT, ZBTB7A, NPEPPS, FNBP4, SYCP2, PLEKHH1, PRDM4, THAP12, MPND, PKP4, AP1G2, C11orf68, EXOC6, TOR2A,
SH3BP2, SLC26A11, NAA10, RNF123, AACS, CIMIP6, POLR2L, RBMXL1, MRPS18A, UBE2M, TM7SF3, HMMR, SLC44A4, COPS2, KCNS2, GSKIP, CNOT10, CCL15-CCL14, HSPA4, AKIRIN2, ATP13A2, ZFP30, DPP7, KIZ, SACK1D,
OCEL1, TUBB2A, ZNF609, ABCC11, CCNT1, IPPK, GTF3C5, CEACAM1, ZNF554, DUSP22, ANKRD55, SLC35D4, GOLGA1, PDPR, NCOA5, IL10RB, RCOR2, PCBD1, ELK4, MATCAP1, HECTD3, HPD, TRIOBP, SREBF2, DOC2A,
PITPNB, TROAP, SNAP47, SYT11, HELB, POLR2E, ORAI1, TERF1, RSAD1, MTG1, PDE4D, PTGFRN, ILK, ASCC1, KDM3A, ANGEL1, EXOSC4, SPEN, SYT17, LGALSL, ARHGAP31, GOLGA5, RALGAPA1, RPF2, NUDT13,
MYORG, PPP1R37, CFAP97, C2CD3, GKAP1, TSHR, FRS3, CCBE1, NEU1, TERT, USP21, RANBP1, BAZ2A, CAP2, ZCCHC9, AQR, KIF2C, ZFAND5, TNPO2, EI24, MPP1, VAX2, TAPBP, MFNG, TMEM183A,
NFIA, IP6K2, OIT3, LETM1, KIAA1586, SLC25A34, AMER1, TEX10, CPNE1, PHC3, NSD3, FKBP1B, MTHFD2, PTP4A1, WDR59, CFAP36, TTLL5, IGFLR1, ZNF605, TSPOAP1, PRAP1, CEP68, RPS27, ACTR8, DNHD1,
CBFA2T3, NAA20, WDR86, BAZ2B, CHEK1, CCDC138, MESD, ZNF689, PPTC7, CLYBL, DRC3, CELSR1, ACBD3, TRAIP, NCBP2, CABLES1, UBR3, ATP8B1, RCE1, JOSD2, NOL10, CYTH1, POLB, TOX4, DENND5A,
RHOD, FANCE, EXOC2, SPON2, NSUN5, ZNF888, STARD9, CYP4F11, PRXL2A, XPO5, PRMT7, RAP2C, F5, METTL3, CDC42SE1, ANKRD37, HNRNPK, GLB1L3, CDKAL1, MAPK1, ERF, ABCA7, GLOD5, NISCH, VAV2,
ARHGAP22, CRLS1, MNAT1, NPHP1, EPS8L1, SH3TC1, CLK3, XRCC4, RPL27A, CISD1, FKBP1A, NUDCD1, TTC27, SEMA4F, ECPAS, SLC39A9, E2F6, ACER2, APBB3, SNX19, STXBP4, RPL34, MVB12A, METTL23, TOP1MT,
MRPL40, NLRP2, DGUOK, VTI1B, MFSD1, MRGPRF, GK, NUP62CL, CBFB, IFT54, PXT1, SLC33A1, ZNF263, SORBS3, RIPOR2, BNIP2, PUM3, MTSS1, EIF3G, USE1, ZP2, MZT2B, TPRA1, ZNF567, RMDN3,
LIN54, PTPN18, CWF19L2, PANK2, PACSIN3, LYSET, ZNF581, PABPC1L, EML2, CCDC163, ACTR3, UQCC3, PTCH1, BZW1, TCAF1, COL27A1, CCSER2, CDKN1B, SNX8, CTSC, CD8A, NAGS, MYL5, CPD, AHDC1,
DMKN, COIL, MAP4K1, ERG28, TTC31, GTF3C2, MUC2, FAABTP, CRB2, ABCD3, ABCG8, PLD1, ARF5, SACM1L, LIG3, TRAPPC6B, CDKL4, RPRD1B, NLRP6, SLC2A1, RPTOR, CARD10, HYAL2, BMS1, AGPAT5,
FAM124B, SLK, MAT2B, EIF4G3, CRTC3, KRT10-AS1, RNASEH2B, PRIM2, AP3B2, TIMM13, BST2, POM121C, RFFL, EIF4E, HMGN4, SSUH2, IL40, ACTB, WTAP, ATR, RAB3C, CHI3L2, GIT1, MICAL3, COL2A1,
PTPN7, ELP1, ZNF232, SNAP29, ECI1, SCLY, IL17F, UBXN10, THAP10, DHDDS, SPRYD7, CRNKL1, RBBP4, IKZF3, SRGAP3, TFR2, SLC66A2, HSPD1, KIF6, TBC1D2B, FBXO21, EIF2B5, C11orf52, C3orf52, ERN2,
ZNF786, NOLC1, SFXN4, HIRA, UBN2, CRYBG1, CPSF4L, PHB1, CITED2, DDX42, CAB39L, HDHD2, KCNJ4, PPARD, UTP15, SLC1A7, ASB2, PANK1, CDIP1, SLC35E2B, SNTG1, CCL27, TBC1D17, NTMT1, MPZL1,
CNIH2, EEFSEC, SALL4, NUAK2, YARS1, PEAK3, FEM1B, DTX4, HIPK1, RBBP6, SEC22B, ZNF79, BSDC1, PPP1R12B, FABP5, EIF2D, FKBP8, CRIPTO, ZFP90, SNRPG, ANAPC11, RAB26, CDC25C, SP7, NELFCD,
DCTPP1, MED24, RIOK3, FBH1, SCYL3, PLOD2, FN3K, COXFA4L3, C19orf12, MPV17L2, CSNK2B, GPCPD1, TAFA2, LIN7B, WWP2, AIM2, SLC39A8, MOK, POLR1B, GGCX, MIF, DNAJC21, POLR3GL, LAMTOR5, MRPL28,
IL12A, EPHX1, SETD5, METTL4, CEP350, KLHDC4, B2M, SLC39A1, PARVB, IDUA, TAF15, ANGPTL1, C9orf72, TDP1, RAB2A, MTRF1L, TLCD2, PDE4DIP, BCL2L1, ARHGAP11B, DBF4, TOMM40, LRRC71, FARSA, BTBD18,
USP32, SPINK4, GLTPD2, RSL24D1, OVGP1, RBKS, DRG1, DNLZ, NKAIN1, DAAM1, ZNF528, ANKLE2, YY1AP1, ZNF596, NT5DC3, TIGD5, PPP1R14B, AHNAK, MTHFR, CENPQ, SMPD2, ISM2, IL11RA, TACC2, AKR1B1,
PIERCE1, CIB2, USP16, USP36, RCL1, TBC1D4, EGLN2, CNEP1R1, AMDHD2, MRPS15, MGAT4B, CHPF, NF1, PTPRM, SMU1, MRPL30, GINM1, DDX50, SKIC3, MRPL24, ROMO1, NEIL2, RPS6KA3, MCRIP2, CATSPERD,
CPT2, IGKC, HNRNPC, MAD2L1BP, KANSL1, FOXO4, MCAT, AP1B1, BCL2L12, ATP6AP1L, ZPLD1, C10orf55, TMEM102, HSD3B7, CEACAM21, MPDU1, UBE2H, UBE2V1, MRPS14, ZNF513, HEMK2, NOMO2, STX18, SERINC4, ACLY,
TST, ARID4B, SMAGP, ILF2, ARHGAP23, FSD1L, RPGRIP1L, BAK1, TMA7, TDRD10, CFD, CCDC88A, KLHL10, SLC16A10, LTBP4, ASTL, GCFC2, MAPK8IP2, ZNF827, MEIS1, TLE6, MFAP1, SAA4, PLPP1, MAP4K5,
RBMX2, AFF4, PHF7, RNF26, SF3A3, BCAS1, SBK3, UBL3, CFHR4, UBE2S, ZNF189, PIKFYVE, DMGDH, NAGPA, IL1R2, FAF1, CDC37L1, PNP, HAVCR1, TNNC1, GPD1L, PPAT, MRGPRX4, RABGAP1L, MAP3K9,
ANKRA2, PUS1, DYNC2I1, SOS1, ARHGEF25, ZNF76, NEDD4L, CD164, RCOR1, MVD, LRP5L, SDC4, ZNF761, CAMK2D, ROBO4, EFNA3, ZNF561, ZNF860, SRRM1, RLF, LNP1, GIGYF1, ZBTB9, BANP, LPIN2,
GFRA3, TBL1X, TNRC6A, CPEB2, INPP5F, ALPK2, MAP2K2, RPL7L1, ZNF414, CHD8, KIF12, CSTF1, UPK3BL1, NUP133, KNTC1, TLE3, SPNS3, IL6R, NRDE2, SEMA6A, CAMP, CDH15, RAB5A, MCM3, FCHO1,
PDE4A, BIN3, ARX, HEATR1, CXCL17, G6PD, VGF, WDCP, LIPE, SLC25A12, SNAPC5, RBM28, ARPC2, MRPL41, LRP2BP, C5orf15, SRSF9, NPM3, FBXW4, POU2AF1, SH3GLB2, NIPAL3, TPM1, DYRK3, NPW,
PPP2R5B, TINAG, CCDC57, NAGK, ITGB1BP2, GOLPH3, RBM25, ATP5MF-PTCD1, NHLRC4, HVCN1, CD68, UCN2, KAT6A, L3HYPDH, ATXN1L, PCGF5, FAM149B1, SQOR, FGFR1, BNIP3, PAXX, HNRNPDL, BAMBI, BORCS8, SGK1,
MTHFD2L, ARMC7, FOCAD, ANKRD1, SLC47A2, HEG1, C19orf38, ANK2, ARG2, PMM2, HYPK, ATP6V0C, CCNB1, WBP2, PSMG4, ZNF75D, RTTN, C20orf203, PLSCR1, CLGN, NINJ2, CACNB1, SNAPC1, TAOK2, RBM17,
APBB1, CD22, NRN1L, ASGR2, AFMID, ANGPTL4, BAP18, SARDH, BMERB1, NVL, SEC61A2, COX6C, GANC, NDST2, HNRNPD, CLINT1, TEAD3, CLN6, THBS3, TMEM105, CASP4, PGP, FBXO22, THEM4, NUTF2,
ELP2, ATP5PB, CFB, C3, EHMT2, TRIM33, TSC22D2, SCD, CSNK1A1, SOCS6, NR1H2, LHFPL5, ZNF562, SLC31A2, STRA6, TBC1D12, SPATA31G1, BAG6, GLS, DRC2, PSMC2, MRTFB, CCDC170, IPO5, ZNF579,
GSDME, WHAMM, BIN1, MLLT1, UBE3D, DPH1, MYH11, BECN1, GRK4, DENND4A, EIF1, WDR25, RNF144B, USP48, VSIR, WHR1, HNRNPA3, SLC16A3, TM9SF2, NDUFAB1, ZNF583, FERMT3, CEBPZOS, ADK, SETBP1,
RGS3, DLG2, ZNF445, SLC67A1, CRCP, CYB5A, ACSL3, C17orf107, ABL1, ADD1, TFB2M, SERPINA10, G6PC3, TMEM266, ATG2A, ZNF746, MTRF1, ZC2HC1C, TMIGD3, SAMD11, MRM1, TCF7L2, ZNF439, PERP, BAALC,
DDX27, AP3M2, DNAAF3, GPN3, C3orf38, RPL32, PURA, NEK3, KRIT1, TICAM1, CD70, SIK2, SAXO5, WDR74, RRAS, SACK1G, ATP5F1C, MRPL49, POC1B-GALNT4, HAUS5, ELOA2, PDP2, BBS4, HOXC6, MRPL20,
TRAM2, GALK1, CIMIP5, OAZ3, ENOPH1, RTL9, GHDC, POLR3K, TMEM203, DOK6, PPIG, QRICH2, SELENOK, ETF1, INPP5A, KMT2B, ATG16L2, NEK4, FAM174C, ESPL1, SKP1, RFC3, GLRX3, MAGEA12, CATSPER4,
IL23A, FLCN, ALLC, STAMBP, FBXL15, CHTF8, TGFBI, PTPRN, CENPW, C19orf73, TERF2IP, CRIM1, TMEM65, COPS5, EXO5, SOWAHD, MGAT1, AGK, MTERF1, CDT1, PDLIM2, HEBP2, HADHB, AZGP1, INO80,
ARHGDIA, ZZZ3, MRTFA, MTFP1, CEP250, RNASE11, TBC1D10A, UAP1L1, PLXNB1, CCDC34, PHLDB3, CLSTN1, NUDT8, ATP5MC1, UHRF2, STAB1, NLRC4, HPCAL1, ADAM29, AARS1, SP2, PDS5A, NXPH4, EXOSC2, LCTL,
CRISP1, PECAM1, KRT19, PRR14, SCO1, CFAP74, MIS18BP1, ELAC2, COQ4, KIAA1217, RBM43, DNAI1, RNF10, CATSPERB, TOE1, OSBPL9, BRWD3, HOXD1, SND1, MTMR12, C9, STPG1, SEC22C, MGA, CERS4,
OXLD1, S100PBP, SLC40A1, ZSWIM3, HAPLN2, NDUFA12, NOMO3, PNN, GIN1, PSMB3, EXD3, RPUSD2, CAPZB, UQCC2, PRLHR, HS3ST2, RNASE8, FUT8, EPCAM, PGRMC2, TBCCD1, TREML1, SCG5, RPS14, TMEM216,
ZNF548, RANBP9, CNTD1, CYP2D6, TSPAN8, SNAPC3, ZSCAN5A, TOX3, ACVR2A, DEFB127, RUNDC1, REV1, REV3L, RNPS1, VLDLR, ING5, CCDC14, FRA10AC1, CBX7, SNRNP25, PPP1R3E, LAS1L, LAMB2, TMEM14A, HERPUD2,
NDUFS1, CHST8, C1GALT1, ALG3, CYRIA, TXNDC11, BBOX1, STIP1, MAP2K3, TTC21B, MOB4, YPEL3, XPO6, C2orf76, SVIL, ADAM15, HES1, CDC123, KRT10, ZNF652, ANKRD52, PPRC1, GLOD4, FCSK, TECPR2,
TMEM63A, HSPB9, HRG, CALM2, PI4KA, ASXL2, ORMDL1, SCGB1A1, RNF185, ANKRD13D, MCM8, SLCO3A1, SRC, CLPB, HOXC5, MAP1S, MAN2A1, COA7, TACC1, ATL2, NDUFAF3, CRIPAK, AQP3, CTIF, ZBTB17,
GALNT12, ARHGEF6, XXYLT1, ODAD4, CYP3A5, SAG, SRRD, INTS5, PSMB6, UHRF1, SLC39A6, GPALPP1, FAM47E, TNFAIP3, NOXO1, MTHFD1L, CYSTM1, DEFB124, RMND5A, MYH10, RESF1, DNASE1L1, ADM2, MAGI2, POMT2,
HCST, VPS8, USP43, THSD4, CYCS, FBXO28, TMEM74B, SHC1, REEP4, ZCCHC2, DIABLO, TLCD5, DKK1, IPO11, PCCB, UQCC4, SS18L1, NFRKB, TAF1B, ITGB4, CNPY2, NDRG4, GGA1, SART1, EGLN3,
HMOX2, SEPTIN9, ALDH7A1, ZNF600, IRF5, PCOLCE, SLC37A3, CNOT9, SF3B1, TANGO6, SYPL2, RIPK4, FMO5, MED18, NAPG, CAPNS1, GPR155, FBLL1, SLC26A7, MTARC1, DIXDC1, NUP210, ADCK5, WDR45B, LAMA5,
KRTCAP3, SLC11A1, LFNG, R3HDM2, MYBPC1, CEP95, LSM12, NOVA1, PAWR, PTBP1, FUOM, MDN1, CDKN2C, INO80C, AQP6, CNGB1, SEH1L, TALDO1, PLEKHA7, UGP2, ZFYVE16, ABCA1, SIVA1, ITFG1, RAB10,
ARSB, WDPCP, CHCT1, GXYLT1, CADPS2, SMIM12, SCGB2A2, SORBS2, MYL12B, B3GALT6, SUPT5H, PDCD6IP, PSMB9, RBM33, ERBB2, SNX25, THBS1, NT5M, SLC7A6, CAT, CORO6, IRF2BP2, GOLGA2, MRPL35, LSM5,
CS, MCC, USP40, SSR4, WDR53, PTPMT1, PON2, YWHAB, ZNHIT1, PPP4R3B, ZNF766, NFAT5, ASB3, SNRNP70, MARCHF4, HNRNPR, FAM76A, RNF20, TSLIG2, CORO1A, ODC1, RPL6, CD72, JPT1, SOX13,
LTO1, PSMD3, KIAA0232, HYCC2, GATA2, NDUFAF4, LSM14B, CLU, TEC, FNDC4, NRIP1, CYBC1, CFAP69, HECTD1, ACTR6, SPATS2L, ZDHHC13, COG1, CSTPP1, MED12L, PEX14, RPS6KA1, MYLIP, TMEM138, TPCN1,
SLC35A2, CHCHD6, SMIM24, ROM1, TOGARAM1, BTBD19, LRCH3, RHOG, MRPS6, AFG3L2, CCDC126, SHTN1, RBM3, SH2D4A, C5, HDAC11, AP3S2, GRIA2, NOL4L, LRRC1, SEC14L1, SETD4, DLX4, MTERF3, CCNC

Transcription factor: NR2F6 (nuclear receptor subfamily 2 group F member 6)
